NFKB1 (nuclear factor kappa B subunit 1)
Homo sapiens, ChEA3 tissue library, ovary

Content: genes co-expressed with the factor in samples of this tissue

Co-expressed genes (300):
OR5A2, IL15RA, RP11-33I11.3, FYRD1, NLRP5, LEUTX, TPM3P8, NDUFA9P1, TRAV21, BIRC3, RP4-604A21.1, RP3-389A20.2, AC069513.1, RPL12P5, EIF4EP5, KRT18P67, PROP1, SGCG, TPRX1P1, RP11-96J15.1, HMGB1P35, OR4Q2, RP1-48J14.1, TAS2R60, ATP5MC1P7,
ACTN4P2, VN1R20P, HOXC12, RP11-822E23.4, AC092646.1, OR51B4, PPP1R11P2, RP11-359I18.1, RP5-836E8.1, RP11-534L6.3, RBMS1P1, RP11-157G21.2, RP11-597A11.3, CH507-210P18.3, COX6A2, EXOSC3P2, DAPP1, TSEN2P1, RP11-462H3.2, SIGLEC22P, SH2D1A, MTCYBP5, SERPINB9, MPO, RP1-34L19.1,
CCL13, RP5-892F13.2, VDAC1P12, RPL13AP6, OR4F13P, WDR82P1, TNFAIP6, RP11-217O12.1, CLECL1, AC008850.3, SMARCE1P5, CLEC10A, GHSR, PIGV, TAF9BP1, RP11-101E5.7, CYP4F35P, SIRT4, LPAR6, BAZ1A, TP53TG3C, RP11-613E4.5, BCL2L2, NKX3-1, CCDC187,
AC026248.1, NGF, RP11-566K11.2, ENTPD4, RP11-144O23.22, ZNF354A, BRD7P1, RP11-120K18.3, NPM1P41, CLVS2, CTD-2132N18.3, PLAUR, UTP14A, TP53TG3E, RP11-75L1.2, CD80, IL32, NEUROD4, AXDND1, CD1B, CRIPTOP7, EEF1A1P32, FGL2, USP17L17, IL2RG,
AC103564.6, RP11-488L18.3, DBN1, OR1H1P, MAK, IL1B, BNIP5, GAB1, CDK15, GNLY, SOX5P1, CHD2, FAM81A, C14orf39, GJA4, HCST, GS1-115G20.2, SDC4, EDN1, SLAMF1, SLC31A2, MAP3K8, CCL20, HS1BP3, OSTF1P1,
MORF4L1P1, ICAM1, NHSL1, SLC25A5P1, ATG4C, CXCL8, GU182352.1, MTND5P16, TRAF6, SERPINB11, WFDC8, TRBV7-2, EXOC6, PLEKHG3, CWC25, PTMAP8, GEM, SMAD9, RP11-807E13.3, DCAF8, TCL1A, SRRM1, CCR7, CLNK, FFAR4,
VIPR1, REL, MTM1, TSNAX, STAP1, CCL7, DYNLL1P3, SPEM1, ZNF165, ELF1, SLC9A5, CLLU1-AS1, SNX31, DNAH2, RP1-228P16.7, CXCL10, CARD16, LGALS2, HLA-DPB2, RP11-1166P10.1, LLNLF-176F2.1, TAF1A, IL1RN, IGHV3-19, IGLV4-60,
KRT8P48, SAMD3, RAP2B, PMAIP1, CEACAMP10, USP40, TPPP3, SP110, ANKRD17, AC073850.6, NFATC2, NOL8, IFITM8P, ZNF143, CD86, CLEC3B, ISG20, RP11-160C18.2, CST7, MMP20, ZNF614, L34079.2, SGMS2, NIPAL4, CCL22,
RUBCN, WBP4, IGFL1, IL17C, SERINC5, RABEPK, HLA-W, CD74, LY6G6C, CDC26, HLA-DRB2, TAS2R4, ZNF474, CHD1, C10orf95, MARCHF1, BCL2A1, RPL7P18, TYW1B, CASP1, RP11-16E23.4, RP11-234B24.6, RP11-312J18.3, IL3RA, TNPO1,
SERPINB8, PRDM1, SCEL, HBEGF, AKAP14, IFIT3, TJP1, AC087499.7, EFCAB13, BANK1, EPS15L1, PPP3CA, OR8B7P, WTAP, RP11-568J23.1, ZBTB43, TRA2A, RPL32P1, ITSN2, RPL23AP53, ST20, KIR3DS1, CCNA1, IQCF1, ACOT13,
HSPE1-MOB4, CLOCK, FKBP1C, RGS8, RP11-613M10.9, DCP1A, LHFPL7, CCL18, MYCBP2, PAPPA2, CLEC9A, CWC22, TRIM16, RNLS, EAF2, GPR183, RUBCNL, STRA8, NLRP3, ST3GAL1, HIVEP1, CYB561D2, GBGT1, SUMO1P4, TASL,
DUSP14, ARL14, UCP1, CTC-260F20.3, NFKBIE, ZSCAN5B, ACTBP1, B3GNT7, RP11-201K10.3, BTBD7, CSF2, MTPAP, CLINT1, ADAM19, CCL1, CCL3L3, KLF4, TXN, TECRP1, CXCL3, GLRX3P2, SRSF10, NRBF2, C6orf62, LGALS17A
